# 2-Aminoethyl diphenylborinate

Organism: Homo sapiens
Source: DSigDB
Evidence: ChEMBL activity

Targets (4):
- ALOX15 (arachidonate 15-lipoxygenase): Potency 631.0 nM
- ALOX15B (arachidonate 15-lipoxygenase type B): Potency 19952.6 nM
- CYP1A2 (cytochrome P450 family 1 subfamily A member 2): AC50 15848.9 nM
- CYP3A4 (cytochrome P450 family 3 subfamily A member 4): Potency 12589.3 nM; AC50 12589.2 nM
